Dendritic tree
Homo sapiens, Enrichr library Jensen COMPARTMENTS

Set type: proteins located in a subcellular compartment
Resource: http://compartments.jensenlab.org/

Genes (171):
CRMP1, EMX1, FMR1, SS18L1, GPR180, GRIN2D, ACHE, P2RX6, PDE6B, GRIA4, MARCHF7, FZD4, MALAT1, SYP, P2RX5, CUX2, KISS1, DCPS, BDNF, NTF3, DCX, CTBP2, CSPG5, POU3F3, RNF217-AS1,
ETV3, NGF, RNU105C, GJD2, SLCO1C1, NTNG2, SACS, SLC12A5, CACNA2D2, REG1A, UNC5C, PRMT8, FAT3, CBLN1, TSPAN5, CCK, CRH, OPCML, RECK, RORB, SLC17A6, PCP4, TAC1, GRIA1, TFAP2B,
KCNC3, PAPOLB, PVALB, OXT, OPRM1, XK, SLC16A2, NEUROG2, RELN, GABRR1, CSF2RA, CNTF, ZIC1, SEMG1, DTNA, HSA-MIR-223-3P, ACD, RTN4RL2, MMP24, CA8, LGALS4, YIPF5, CACNA1D, RBPMS, OPHN1,
CTNND2, CELSR3, MCAT, KCNC4, NTNG1, CACNA1I, RBFOX3, SDC3, SST, CACNA1C, POMT1, PPP1R1B, LRRC4, KLF6, COX5A, ATXN1, GRIN1, NTS, PDE10A, AP5B1, MSTO1, SLC1A6, GABRR3, MNX1, FOXD3,
LRRC4C, SLC4A10, ARHGAP33, NPS, SNRPA, CA4, NPY, SLC7A5, TRPC3, SYNGAP1, MAP2, NXN, NTM, CALB1, DLG4, SLC16A10, KCNIP2, CABP1, CNR2, DAO, NTF4, KALRN, NGFR, RORA, ADCY3,
SLC6A5, CALB2, JAM2, CA13, YIF1B, ICAM5, SON, PTPN12, HPCA, ANK1, GAD1, SDF4, PTPRZ1, FOXG1, TBR1, RASGRF1, GPHN, GADD45G, DYRK1A, GRID2, CHAT, SCGN, ANO2, FEZF2, SYN1,
LHX1, CDC42, SUSD2, GRM1, FGF14, NAGLU, SNX17, VIP, PTN, AFG3L2, NTRK2, LSAMP, CD177, SLC32A1, ABI3BP, DSG4, GABRR2, UNK, OPN4, SPTBN2, POFUT2
